Organism: Homo sapiens
Source: DGIdb

Targets (11):
- ATXN2 (ataxin 2): DTC
- GLP1R (glucagon like peptide 1 receptor): DTC
- GMNN (geminin DNA replication inhibitor): DTC
- GPR55 (G protein-coupled receptor 55): DTC
- IDH1 (isocitrate dehydrogenase (NADP(+)) 1): DTC
- MAPT (microtubule associated protein tau): DTC
- NFE2L2 (NFE2 like bZIP transcription factor 2): DTC
- PAX8 (paired box 8): DTC
- POLH (DNA polymerase eta): DTC
- SMAD3 (SMAD family member 3): DTC
- XBP1 (X-box binding protein 1): DTC

Compound: ANGUSTIBALIN
